RNA splicing
Candida albicans SC5314, Gene Ontology annotations

The process of removing sections of the primary RNA transcript to remove sequences not present in the mature form of the RNA and joining the remaining sections to form the mature form of the RNA.

Identifier: GO:0008380
Parent terms: is a RNA processing
Child terms with annotated genes: RNA splicing, via transesterification reactions (87); RNA splicing, via endonucleolytic cleavage and ligation (8)
Aspect: biological process
Evidence codes: IEA electronic annotation; IMP mutant phenotype

Genes annotated directly (3):
- PRP18: acts upstream of or within, IEA
- SMD2 (mRNA splicing protein): acts upstream of or within, IEA
- YSF3: acts upstream of or within, IMP PMID:41105619

Further genes annotated to more specific terms (92):
- BRR2
- BUD31 (U2 snRNP complex subunit)
- C2_04070C_A
- C4_06180C_A
- CAALFM_C102090CA (uncharacterized protein)
- CAALFM_C102900CA (mRNA splicing protein)
- CAALFM_C104120CA (U2 snRNP complex subunit)
- CAALFM_C104790WA (uncharacterized protein)
- CAALFM_C104990CA (uncharacterized protein)
- CAALFM_C105220CA (uncharacterized protein)
- CAALFM_C108890CA (U2 snRNP complex subunit)
- CAALFM_C111280WA (uncharacterized protein)
- CAALFM_C111300CA (mRNA splicing protein)
- CAALFM_C112630CA (U2-type spliceosomal complex subunit)
- CAALFM_C112670CA (U4/U6-U5 snRNP complex subunit)
- CAALFM_C112750CA (uncharacterized protein)
- CAALFM_C200280CA (U2-type spliceosomal complex subunit)
- CAALFM_C202300WA (U4/U6-U5 snRNP complex subunit)
- CAALFM_C205670CA (tRNA splicing endonuclease subunit)
- CAALFM_C206650CA (U4/U6-U5 snRNP complex subunit)
- CAALFM_C206790WA (U2 snRNP complex subunit)
- CAALFM_C300100WA (mRNA splicing protein)
- CAALFM_C300500CA (mRNA splicing protein)
- CAALFM_C300660WA (U2 snRNP complex subunit)
- CAALFM_C303330CA (uncharacterized protein)
- CAALFM_C303840CA (cleavage polyadenylation factor subunit)
- CAALFM_C305150WA (uncharacterized protein)
- CAALFM_C305800WA (tRNA splicing endonuclease subunit)
- CAALFM_C305940CA (uncharacterized protein)
- CAALFM_C401280CA (uncharacterized protein)
- CAALFM_C403150WA (mRNA-binding U2 snRNP complex subunit)
- CAALFM_C404930CA (U2-type spliceosomal complex subunit)
- CAALFM_C500920WA (U4/U6-U5 snRNP complex subunit)
- CAALFM_C501310WA (uncharacterized protein)
- CAALFM_C501930WA (SF3a splicing factor complex subunit)
- CAALFM_C502810WA (U4/U6-U5 snRNP complex subunit)
- CAALFM_C503110CA (mRNA splicing protein)
- CAALFM_C601200WA (uncharacterized protein)
- CAALFM_CR02590CA (DEAH-box RNA helicase)
- CAALFM_CR10060WA (U2 snRNP complex subunit)
- CEF1 (Cef1p)
- CR_00500C_A
- CR_03190C_A
- CWC22 (U2-type spliceosomal complex subunit)
- DBP2 (DEAD-box ATP-dependent RNA helicase)
- DBR1 (RNA lariat debranching enzyme)
- EXM2 (Exm2p)
- FAL1 (ATP-dependent RNA helicase)
- HUB1
- ISY1 (Isy1p)
- LEA1 (U2 snRNP complex subunit)
- LIG1 (tRNA ligase)
- LSM4
- LSM5
- LSM6 (U4/U6-U5 snRNP complex subunit)
- MNE1
- MSL5
- MUD2
- PRP11
- PRP19
- PRP22 (DEAH-box ATP-dependent RNA helicase)
- PRP3 (U4/U6-U5 snRNP complex subunit)
- PRP39 (Prp39p)
- PRP4
- PRP40
- PRP42 (mRNA splicing protein)
- PRP45 (mRNA splicing protein)
- PRP5 (DEAD-box RNA helicase)
- PRP8 (U4/U6-U5 snRNP complex subunit)
- SEN15 (Sen15p)
- SEN2 (tRNA splicing endonuclease subunit)
- SKY1
- SLU7 (mRNA splicing protein)
- SMB1
- SMD1
- SMD3 (mRNA splicing protein)
- SME1
- SMX2
- SMX4 (U4/U6-U5 snRNP complex subunit)
- SNP1
- SNP3 (Sm-like protein)
- SNR6 (ncRNA)
- SNU114 (U5 snRNP GTPase)
- SNU13
- SNU66
- SPL1 (Spl1p)
- SUB2 (ATP-dependent RNA helicase)
- SYF1
- TPT1 (tRNA 2'-phosphotransferase)
- TRY2 (Try2p)
- YHC1
- YPT1 (Rab family GTPase)
